# regulation of complement activation

Organism: Homo sapiens
Source: Harmonizome dataset GO Biological Process Annotations 2025
Set type: biological process
Association: gene-biological process associations from curated gene annotations
Measurement: association by literature curation

Any process that modulates the frequency, rate or extent of complement activation. (Gene Ontology, GO_0030449)

Genes (11):
- C1QBP (complement C1q binding protein)
- CD55 (CD55 molecule (Cromer blood group))
- CD59 (CD59 molecule (CD59 blood group))
- CFH (complement factor H)
- CR1 (complement C3b/C4b receptor 1 (Knops blood group))
- CR1L (complement C3b/C4b receptor 1 like)
- IL1B (interleukin 1 beta)
- MASP1 (MBL associated serine protease 1)
- PHB1 (prohibitin 1)
- PHB2 (prohibitin 2)
- SUSD4 (sushi domain containing 4)

Link: http://amigo.geneontology.org/amigo/term/GO:0030449
